Organism: Homo sapiens
Source: Harmonizome dataset HPO Gene-Disease Associations
Set type: phenotype
Association: gene-phenotype associations by mapping disease genes to disease phenotypes
Measurement: association by data aggregation

Genes (12):
- SLC26A2 (solute carrier family 26 member 2)
- B3GALT6 (beta-1,3-galactosyltransferase 6)
- IDS (iduronate 2-sulfatase)
- PHEX (phosphate regulating endopeptidase X-linked)
- TRPV4 (transient receptor potential cation channel subfamily V member 4)
- COMP (cartilage oligomeric matrix protein)
- NME1 (NME/NM23 nucleoside diphosphate kinase 1)
- DDR2 (discoidin domain receptor tyrosine kinase 2)
- AKT1 (AKT serine/threonine kinase 1)
- DNA2 (DNA replication helicase/nuclease 2)
- FLNB (filamin B)
- RMRP (RNA component of mitochondrial RNA processing endoribonuclease)

Gene set: spinal cord compression
External mechanical compression of the spinal cord. (Human Phenotype Ontology, HP_0002176)
Link: http://compbio.charite.de/hpoweb/showterm?id=HP:0002176
